Disease: proteosome-associated autoinflammatory syndrome 3
Species: Xenopus tropicalis
Database: Alliance of Genome Resources disease annotations
Description: An autosomal recessive syndrome with onset in early infancy. Affected individuals present with nodular dermatitis, recurrent fever, myositis, panniculitis-induced lipodystrophy, lymphadenopathy, and dysregulation of the immune response, particularly associated with abnormal type I interferon-induced gene expression patterns. (OMIM)
Identifier: DOID:0060916
Synonyms: PRAAS3; proteosome-associated autoinflammatory syndrome 3, digenic; PSMB4-RELATED CONDITION
Parent terms: is a autosomal recessive disease; is a proteasome-associated autoinflammatory syndrome; is a digenic disease
Evidence codes: IEA electronic annotation

Associated genes (1):
- psmb4 (proteasome subunit beta 4): implicated via orthology, IEA based on PSMB4 (Hsa)
